Set: Atrophic scar
Species: Homo sapiens
Database: Enrichr library DisGeNET
Set type: genes associated with a disease
Resource: https://www.disgenet.org

Genes (20):
- KRT14 (keratin 14)
- LAMC2 (laminin subunit gamma 2)
- PLEC (plectin)
- DST (dystonin)
- COL5A1 (collagen type V alpha 1 chain)
- B4GALT7 (beta-1,4-galactosyltransferase 7)
- COL5A2 (collagen type V alpha 2 chain)
- KRT5 (keratin 5)
- B3GALT6 (beta-1,3-galactosyltransferase 6)
- ITGA6 (integrin subunit alpha 6)
- COL17A1 (collagen type XVII alpha 1 chain)
- LAMB3 (laminin subunit beta 3)
- FKBP14 (FKBP prolyl isomerase 14)
- LAMA3 (laminin subunit alpha 3)
- COL1A1 (collagen type I alpha 1 chain)
- COL7A1 (collagen type VII alpha 1 chain)
- C1R (complement C1r)
- COL1A2 (collagen type I alpha 2 chain)
- C1S (complement C1s)
- ITGB4 (integrin subunit beta 4)
